linear nevus sebaceous syndrome
Mus musculus, Alliance of Genome Resources disease annotations

A syndrome characterized by sebaceous nevi typically on the face and associated with variable ipsilateral abnormalities of the central nervous system, ocular anomalies, and skeletal defects that has material basis in somatic mosaic mutations in the NRAS, HRAS, or KRAS genes on chromosomes 1p13.2, 11p15.5, or 12p12.1, respectively.

Identifier: DOID:0111530
Synonyms: epidermal nevus syndrome; Feuerstein Mims syndrome; inflammatory linear verrucose epidermal nevus; inflammatory linear verrucous epidermal naevus; Jadassohn nevus phakomatosis; Jadassohn Nevus Sebaceus
Parent terms: is a Neurocutaneous Syndromes; is a Nevus; is a Multiple Abnormalities
Evidence codes: IEA electronic annotation

Associated genes (3):
- Hras (Hras proto-oncogene, GTPase): implicated via orthology, IEA based on HRAS (Hsa)
- Kras (Kras proto-oncogene, GTPase): implicated via orthology, IEA based on KRAS (Hsa)
- Nras (Nras proto-oncogene, GTPase): implicated via orthology, IEA based on NRAS (Hsa)
